Organism: Homo sapiens
Source: Enrichr library DisGeNET
Set type: genes associated with a disease
Resource: https://www.disgenet.org

Genes (17):
FREM2 TUBB3 SOX14 TBC1D20 EBF3 FGF8 HOXB1 PLXND1 FREM1 HOXA1 MBS2 REV3L FOXL2 GRIP1 FRAS1 RAB18 STAC3

Gene list: Mobius Syndrome
